Organism: Homo sapiens
Source: Harmonizome dataset TargetScan Predicted Conserved microRNA Targets
Set type: microRNA
Association: target gene-microRNA associations predicted using conserved miRNA seed sequences
Measurement: association by computational motif search

Genes (281):
TAPT1, PPIA, EPHA7, WDR64, SMG1, ACTN1, CYS1, KPNA3, IPO5, TMEM184B, SOS1, TBC1D8B, TRPS1, RGMB, SLC16A10, ENTREP2, PNKD, VPS25, SLC9A1, MYH10, USP37, CLDN18, SMURF1, RAB11FIP1, PIM2,
RTN4RL1, IPPK, RGL1, NICN1, GTPBP1, PCNP, WBP1, EFNB3, LRRTM4, LGALS3BP, TOX2, ERO1B, DIPK2B, DMXL1, VSIG4, RECQL5, MYEF2, CD79B, RAB8A, SIRT1, MRPL42, PTGES, NTNG2, MAN1A1, BBX,
RNF157, MARK2, BMS1, CACNB3, RUNDC3A, TMEM178B, ST3GAL6, SLF2, SNAP91, SLAIN2, TCF3, KCTD10, PDGFRB, PSMD9, GNAI3, SENP1, MTCL2, DIP2C, FAM241A, URM1, KLHDC8A, SPATS2, RGMA, PTK2, SMG7,
PDK1, RELCH, APH1A, AGO1, BNIP3L, SCRN1, NOS2, BRCA1, SYNGR1, BAZ2B, TULP4, NLGN2, PURA, PRKACA, NR3C1, ADCYAP1R1, RANBP10, PPIP5K1, CHP1, ANTXR2, SPEG, CLCN5, FGD5, CERS6, MOCS1,
CALML4, TOX4, CORIN, UBE2M, TMEM120B, WWC3, ZNF275, RFX5, HTRA2, RALGAPB, CHTOP, SLC16A2, SELENOS, ZNF292, HNRNPC, CELSR3, BNC2, FZD3, SETBP1, CUL5, CTDSPL2, YPEL4, MAP4, CBFA2T2, SYNCRIP,
SIN3A, LENEP, ZNF518A, AQP1, ABHD4, MDK, SMG6, ADNP2, ADGRL1, EEPD1, TMEM198, NBEA, FBXO46, PHOX2B, RHO, RTL6, ZFAND5, GABBR2, JOSD1, RGS6, RSPO4, SYT2, PLCXD3, PSMF1, SH2D1B,
CMTM4, ARK2C, SP1, LOXL4, HIF3A, DCUN1D4, SUPT16H, POU2F1, LIMK1, FBXO41, YAF2, KCNH4, JDP2, SBK1, GDE1, ZC3H4, CHMP7, HMGXB4, TRPC5, ME2, FOXP4, MSI1, SNCB, TMEM101, PHF21A,
RAB11A, RAVER1, PPME1, PCMTD1, HNRNPA2B1, PCLO, MPST, SERPINA5, ANKRD13B, PDS5A, ZNF781, CNOT8, MNT, NTM, CABP7, TIGAR, VTI1A, MAZ, TBC1D2B, SHMT2, HNRNPUL1, PPP1R16B, BAHCC1, CRHR1, CREB5,
MAFA, LHFPL4, ADAM11, PSD2, SLC38A1, CDK5R2, THRAP3, GOSR1, FAM53B, KRABD4, PRR3, PARP10, ZNF217, CDX2, SPTBN1, SHANK2, KLHL17, LSAMP, DNAJC27, CCNL2, SRRM4, KDM6B, EPB41L4B, INHBB, AIRIM,
ADAT2, NOL4L, CLIP2, SOX12, GIT1, RORA, GPR88, PLEKHO2, LRRC4, PRDM7, EPHA8, TPPP3, KPNA4, ZER1, PPARGC1B, EFNA3, KIAA0232, RARA, MEF2A, TCF7L1, DIRAS1, ABHD5, ASXL1, IQCE, C14orf119,
TNNI1, GALNT10, CTDSP1, EPHA5, ZNF516, HGSNAT, HEYL, CTIF, ELN, NKIRAS2, ARRB1, ATP1B4, KSR2, SNX1, ZMIZ1, IGF2BP1, ZBTB8A, MXD1, ADCY1, MAPT, PDLIM4, PTGIS, C22orf46P, C1orf226, FBXL18,
MLLT6, GDF11, PECAM1, TRAM2, NFIA, MXD4

Set: hsa-miR-4456
Link: http://www.targetscan.org/cgi-bin/targetscan/vert_70/targetscan.cgi?mirg=hsa-miR-4456
